Organism: Caenorhabditis elegans
Source: Gene Ontology annotations
Aspect: biological process
Evidence codes: IBA biological aspect of ancestor

Genes annotated directly (1):
- smrd-1 (SWI/SNF-related matrix-associated actin-dependent regulator of chromatin subfamily A containing DEAD/H box 1 homolog): involved in, IBA

Further genes annotated to more specific terms (7):
- com-1 (DNA endonuclease activator Ctp1 C-terminal domain-containing protein)
- helq-1 (Helicase POLQ-like)
- him-18 (SAP domain-containing protein)
- him-6 (RecQ-like DNA helicase blm-1)
- slx-1 (Structure-specific endonuclease subunit SLX1 homolog)
- smc-5 (Structural maintenance of chromosomes protein 5)
- spo-11 (DNA topoisomerase (ATP-hydrolyzing);Meiotic recombination protein spo-11)

GO term: DNA double-strand break processing
The 5' to 3' exonucleolytic resection of the DNA at the site of the break to form a 3' single-strand DNA overhang.
Identifier: GO:0000729
Parent terms: is a DNA metabolic process; part of double-strand break repair
Child terms with annotated genes: meiotic DNA double-strand break processing (5); DNA double-strand break processing involved in repair via single-strand annealing (2)
